Organism: Mus musculus
Source: CellMarker 2.0
Tissue: Undefined
Condition: normal

Marker genes (14):
- CD267: company (PMID )
- Ptprc (protein tyrosine phosphatase receptor type C): reported as CD45R; company (PMID )
- Zbtb32 (zinc finger and BTB domain containing 32): review (PMID 34635394)
- Igh-V7183 (immunoglobulin heavy chain (V7183 family)): reported as IgG; company (PMID )
- Rbpj (recombination signal binding protein for immunoglobulin kappa J region): reported as CBF1; company (PMID )
- Pdcd1lg2 (programmed cell death 1 ligand 2): reported as PD-L2; review (PMID 34635394)
- Hhex (hematopoietically expressed homeobox): review (PMID 34635394)
- Nt5e (5' nucleotidase, ecto): reported as CD73; experiment (PMID 34910106)
- Cd38 (CD38 antigen): review (PMID 34635394)
- CD269: company (PMID )
- Ccr6 (C-C motif chemokine receptor 6): review (PMID 34635394)
- Try5 (trypsin 5): experiment (PMID 31751331)
- Cd80 (CD80 antigen): review (PMID 34635394)
- Spib (Spi-B transcription factor (Spi-1/PU.1 related)): reported as Spi-B; company (PMID )

Cell type: Memory B cell, Undefined
Cell Ontology: CL:0000787
Papers: Single-cell transcriptomics of the naked mole-rat reveals unexpected features of mammalian immunity. PLoS biology 2019 (PMID 31751331) | Engraving our first B cell memories into the repertoire. Trends in immunology 2021 (PMID 34635394) | B cell-intrinsic TBK1 is essential for germinal center formation during infection and vaccination in mice. The Journal of experimental medicine 2021 (PMID 34910106)
